Organism: Mus musculus
Source: miEAA, miRWalk GO mature

microRNAs (12):
mmu-miR-217-5p mmu-miR-17-5p mmu-miR-214-3p mmu-miR-486a-5p mmu-miR-19b-3p mmu-miR-18a-5p mmu-miR-362-5p mmu-miR-21a-5p mmu-miR-20a-5p mmu-miR-205-5p mmu-miR-216a-5p mmu-miR-7b-5p

microRNA set: GO0021955 central nervous system neuron axonogenesis
